# morphogenesis of a polarized epithelium

Organism: Mus musculus
Source: Gene Ontology annotations
Aspect: biological process
Evidence codes: IEA electronic annotation; IMP mutant phenotype; ISO sequence orthology

The morphogenetic process in which the anatomical structures of a polarized epithelium are generated and organized. A polarized epithelium is an epithelium where the epithelial sheet is oriented with respect to the planar axis.

Genes annotated directly (7):
- Actg1 (actin, gamma, cytoplasmic 1): involved in, IEA; ISO
- Lama5 (laminin, alpha 5): acts upstream of or within, IMP PMID:16365040 | involved in, IEA
- Actb (actin, beta): involved in, IEA; ISO
- Trp63 (transformation related protein 63): acts upstream of or within, IMP PMID:15189821
- Ctnnd1 (catenin delta 1): acts upstream of or within, IMP PMID:16399075
- Ift54 (intraflagellar transport 54): involved in, IMP PMID:26487268; IEA; ISO
- Lama1 (laminin, alpha 1): involved in, IEA

Further genes annotated to more specific terms (46):
Alms1 Astn2 Brsk1 Brsk2 Camsap3 Cdc42 Celsr1 Cplane1 Crb3 Cthrc1 Dchs1 Dlg3 Dlg5 Erbb4 Exoc5 Fat1 Fat4 Foxf1 Foxf2 Fuz Fzd3 Fzd6 Grhl3 Ift20 Intu
Msn Myo9a Nherf1 Ophn1 Pafah1b1 Ptk7 Rab10 Rhoa Rpgrip1l Scrib Sh3bp1 Spag6l Syne4 Tcf15 Ttc8 Vangl2 Wdpcp Wdr1 Wnt5a Wnt9b Zdhhc7

Identifier: GO:0001738
Synonyms: epithelial polarization
Parent terms: is a morphogenesis of an epithelium
Child terms with annotated genes: establishment of planar polarity (29); polarized epithelial cell differentiation (24)
